Organism: Homo sapiens
Source: GTRD 20.06 (part 1 of 4)
Method: at least one ChIP-seq meta-cluster of the factor in the promoter, -1000 to +100 bp from the transcription start site

Bound genes (11904):
NUP160, LIFR-AS1, ZBTB16, DDB1, ING1, GIGYF2, WDR36, ZNF843, MALSU1, AC006238.1, PKN1, MARCHF10-DT, AUP1, ZNF816-ZNF321P, ACTG1, TMED3, STT3B, EP400P1, ZBTB35, LHFPL6, POFUT2, SLX9, RNF152, FRA10AC1, TRIM33,
ZFAND3-DT, PUM2, CCNE2, FZD2, ZNF215, LAMC3, JKAMP, SYNJ2, THAP9, CTCF, BCAT2, ATP5MF-PTCD1, TMEM92, ZNF836, EIF4EBP2, C11orf98, TENT4A, FLJ38576, IBA57, STX1B, PRKDC, ANKRD23, ENSG00000267858, CYP26B1, HMBOX1,
SMIM20, CDC42SE2, DOP1B, PCP4L1, RND3, ENSG00000244573, ENSG00000234789, PPP2R3B, PSD, HROB, ACTMAP, ZMAT3, MIR5695, CCDC61, FOXRED2, CAMSAP2, AJUBA, FAM181A, BX284668.6, AC104123.1, FASTKD3, CDKN2D, ENSG00000205971, BRF1, DPH1,
DGLUCY, IFI27L2, ZNF761, PTGES, SIK2, VPS13B, GMPS, SYNGR4, ZMIZ1, VPS13A, ZSCAN26, SOX2, UNC5B-AS1, CIAO2A, FGD3, NREP, ENSG00000203804, MIR203A, ASCC2, GNB2, ENSG00000258691, FHIP1A, CAMKK2, MIR4733HG, METTL16,
AL162311.3, TBC1D10A, AC133550.3, SHC2, SPTAN1, ENSG00000253320, ZNF43, BTBD10, AC092279.1, SEPTIN10, PRKAR1A, CPQ, AC064836.3, TTLL5, MFSD6, SLC35F2, CCNB1, FAM111B, ZNF236-DT, THAP1, CHRNB4, HPS4, TMEM70, KCNG1, OPRL1,
INSIG1, FOXM1, SEC24D, RSPH3, ZFHX2, CCDC107, ENSG00000261595, EIF2AK3, ZNF497, PFKM, AC116021.1, SLC27A3, ARL4A, CD99L2, UBE2Z, AL021878.2, RBM34, DCUN1D3, SLC39A4, DCBLD2, ACAD8, ANKRD20A5P, NRBP1, ZKSCAN2-DT, RN7SL521P,
MROH1, IMPACT, ENSG00000188280, ABLIM2, ZNF462, DICER1-AS1, ARHGAP32, ANKRD13C-DT, FHOD1, MRPL36, CEP63, CALHM1, LRRC78P, SPRY2, TIAM2, TRPV6, TSPAN17, CARD10, FBLN5, RN7SL850P, ODF2, TSEN2, CIAPIN1, JDP2, STXBP1,
DAZAP2, PALS2, SYPL2, SLC25A13, ZBTB11-AS1, CTDNEP1, NEIL2, CDKL3, SARS1, LOC102723324, USP8, ELMO3, PCM1, BPTF, FUS, RTL8B, RCOR3, PIERCE1, MGC16275, APH1A, ARHGAP21, ROGDI, NUP155, ENSG00000271857, ZNF142,
LDHD, TAS1R1, LSM12, NECAP1, CLP1, RNF126, MMAB, TULP3, TRABD-AS1, HARS2, MOB3C, SANBR, SHARPIN, HDAC5, NR3C2, SELENOK, FAAP24, LIN37, TUFT1, C11orf71, AC087276.2, SPAG4, GMNN, ZNF711, DCAF1,
MTCO3P12, PHYH, ENSG00000260342, BTBD3, REEP6, DAGLB, TRIO, ATXN1L, GMCL1, KCTD10, RNF139-DT, SNX33, DRAM1, SERBP1, ZNF721, CETN3, SPSB1, ENSG00000236200, TIMM50, NVL, KRTAP10-2, LRIG1, ENSG00000258748, VRK2, PGBD5,
PRR12, ATP2A1, NCOR1, SRFBP1, PIGM, ENSG00000249967, SEZ6, ACOT7, PUM3, ATG101, TUSC1, EEF2, GSK3A, NOTCH2, REXO2, ENSG00000279393, TMSB10, GNAI2, RNF208, TDRKH-AS1, METTL13, MAST4, CDR2-DT, ACADM, UHRF2,
NIPSNAP2, FBXO5, CALU, SH3BP1, PRRC2A, RRP15, DLC1, CDK5RAP3, CORO2A, COL4A6, LIX1L-AS1, JAZF1, KIF4A, PTBP1, NHSL1, HAUS4, CAMSAP3, ICMT, RNMT, RIOX2, MYH11, ENSG00000267148, METTL25B, BIK, MIR4999,
KLHL27, INTS4, VPS37A, CPOX, ENSG00000272205, PDF, SLC12A7, DKC1, FUNDC1, AC074050.2, WWOX, PRR5, PRKD1, COP1, BTRC, PRDM8, AKT2, ANKRD24, CDKN1C, RAP1GAP2, NAA10, CASP8AP2, ID2-AS1, ENSG00000279865, AC126696.1,
NIFK, IKZF5, USE1, ENSG00000258384, ENSG00000257800, SLC30A4, DLL4, NXT1, NKIRAS1, DHX58, ARL15, OTUD7B, NUDT6, TMEM186, MIR6753, KCNJ2-AS1, TXN2, NEXMIF, TBC1D8-AS1, FAU, CRISPLD2, RORA-AS1, ALDH4A1, LPAR5, YIPF1,
PCYOX1L, IFRD2, ZNF594, ENSG00000203441, RSPH1, SRPRA, SNRPA, GRIP2, ENSG00000264345, EFCAB11, ACSS2, PCBP2, GNG5, CLMN, ZNF696, PIK3C2B, KLF16, TRNT1, AL139288.1, SESTD1, PSMC6, TRPT1, CKAP5, GPRC5A, ABAT,
MAN2B2, HNRNPUL1, DIRAS2, SLC35A4, PRKAG2, PXMP2, ENSG00000274775, CES2, IFI6, ENSG00000163156, AC015813.4, ZNF367, DCUN1D2, AC074212.1, EPHA10, PHF6, ENSG00000268858, CRYZL1, HOMER1, AL392046.1, FAM131B-AS2, SNX3, WNT5A, STAP2, PMS2P4,
AMACR, CLN5, GGPS1, IFRD1, DNAJC25, TASOR2, C8G, EPB41, Metazoa_SRP, RABEP1, ENSG00000227671, URB1, LDLR, NSD3, CLU, ZRANB2-DT, APTR, BOC, SEPTIN5, MAN2A1, NOC4L, ERP29, SEC23B, ENSG00000259687, INKA2-AS1,
FCHO1, ACY1, FMNL2, ENSG00000259349, ATF7-NPFF, FXYD6-FXYD2, PDHA1, RPS6KA4, GPR137C, KLHL32, YARS1, KCNIP2-AS1, ENSG00000215067, DTWD2, ENSG00000227195, HES6, AP003419.2, MFHAS1, CPLANE1, ENSG00000249773, SUCO, STUB1, LINC01336, MLLT1, PDP1,
FGF11, NDST1, PHYKPL, GMPPB, NUF2, AC019257.2, TP53INP1, DYNLL2-DT, ETHE1, SERGEF, TCOF1, AC080013.5, CTDSPL2, CAMK2D, PMS2, STOX2, USP27X, LINC00173, BAIAP3, MYO5B, TEPSIN, HS2ST1, SESN3, MERTK, PLEKHG1,
LRRC46, LINC01460, UPP1, NXF1, PIWIL4, NDUFB7, BASP1, ABTB1, ENSG00000280161, VDR, JPT2, XPO7, ERCC6L, POLR2I, DACT1, AKAP7, CCNYL1, ENSG00000237854, USP22, SMIM10L2A, RNU5F-8P, DCLK1, GNPNAT1, CLOCK, ADGRL1,
TMEM25, COX15, KIFBP, SDCBP2, MAFG, VPS35, PRSS36, ATR, F3, INTS6-AS1, CYB5A, ENSG00000176222, ZMYND19, RNF114, SLC38A2-AS1, RPGRIP1L, CPPED1, MCM7, MRPS2, STK26, KLHL20, R3HDM2-DT, HIRA, CENPO, NEURL2,
HDDC2, MXRA7, MPND, SRGAP3, NKIRAS2, UTP18, DNAJC3-DT, ACO1, MACIR, RPL41, RPS4X, ACAA1, PDGFA-DT, MST1R, APOD, ENSG00000267475, PPP2CA, PLEKHG3, HIF1A-AS3, SRSF11, SLC16A1, DDHD1-DT, BBS4, SH2D4A, ENSG00000267314,
ATP2A3, EIF2B5, RCCD1, CCDC138, CDCA3, ENSG00000224032, PDE11A, DPY19L1, ERCC6L2, GZF1, AC132872.1, PHC3, RAD21L1, ENSG00000248092, THRAP3, B3GALNT2, MDFIC, GRAMD1A, S100PBP, IGDCC3, JCAD, HECTD3, ZNF85, ZNF10, EXOSC7,
CTC1, DLX1, UPF1, RAB3IP, DENND2C, YAP1-DT, SPRED1, RSPRY1, PCF11, ELK4, ATP13A1, SPNS2, ENSG00000263620, ENSG00000251151, BRME1, ENSG00000273724, KIAA2013, ENSG00000263082, PPT1, CNP, ENSG00000280186, RP9P, DENND3, FAM181A-AS1, LOC124906712,
RDM1P5, PHB2, DAP, UBE2N, NTSR1, LSM1, ABHD15, LYRM7, ATF3, MED8, AC134682.1, AL162258.2, COX20, APTX, AC084125.1, RAB40C, MYO1D, FBXO46, CDC73, ENSG00000267001, VRK1, RNVU1-23, ZNF280C, PPIP5K2, STK35,
STAT1, PDCD6IPP2, MYBBP1A, PAH, NACAD, HSD17B10, CDC42EP5, PYM1, NMRK2, AEBP2, NCEH1, DACH1, AC022098.4, JMJD8, WDR17, KIF18A, H4C1, HCG25, PIN1, CAMSAP1, LOH12CR2, NPR1, MBNL3, RNFT1, AHCTF1,
AC020659.2, SKA1, CEP112, TEDC2, ESS2, TECPR1, POM121C, ENSG00000230337, AC242426.3, SURF2, MLF1, ZBTB18, FAM149B1, AL049840.4, NR2F2, APH1B, MYO15A, PARL, LOC101929609, PCED1A, ATP5PF, GSTP1, FEM1B, DIS3L, DDX59,
ZNF511, RHPN2, GCDH, PSIP1, DNAJC11, TONSL, GLO1, DENND4A, ST3GAL6, KCNJ2, FAM185A, RPS19BP1, PNCK, SLC61A1, IDH2, LOC124906892, KLF10, ENSG00000238058, GNB1, NIN, C7orf25, H2BC10, SLC17A9, MTA2, FLT1,
IST1, MID2, DOHH, APEX1, MACO1, RUVBL1, U2AF1L4, MFF, MIR6815, PRRT1, ERLIN1, ETAA1, PDIA4, AL662884.1, S100A6, ENSG00000279369, ANO6, STEAP3, RAI14, SLC35B2, WASHC2FP, TMEM63C, AMIGO2, SLC30A5, AURKB,
ZNF205, SAT2, ACTB, LIMK2, MARCHF7, CALHM3, H4C2, STARD10, TET2, NAIF1, AL355490.2, SGK3, TMBIM6, C12orf60, SRPK3, NFAT5, LOC124904535, IL6ST, LINC01128, RPP14, NBEAL1, DALRD3, PGD, FAM220A, TGFBR3,
ZNF251, MOV10, C10orf95-AS1, BCKDHA, MRPL16, ENSG00000283189, SEC24C, PINK1, MYRIP, NAT9, LOC124904544, RXRA, ENSG00000250299, ABCF2, ALG9, SMOC2, ELF4, RAP1B, PIAS3, CYP1B1, ENC1, SMIM15, DNAJB4, CRTC2, OSMR,
CLTA, ALDH1A3, PLEKHG4, TTC12-DT, SPMIP8, ENSG00000213108, RANBP10, KLHL17, SAP30, ARL13B, PIK3R3, CDK9, RAP2C, GPHRA, FLJ13224, HELZ2, ZNF296, LRRC8B, ENSG00000272931, POLDIP3, LPIN2, CD81, SEPTIN6, KLHL24, GABBR1,
NTMT2, ME1, INPP5E, AC242842.1, MIR3928, ZNF778, TMEM160, FAHD2A, FUCA1, GGH, FAM228B, SEC1P, LINC00896, PER3, MIR5589, FAN1, WHRN, ADAT2, ENSG00000235042, SQLE-DT, DENND4C, JMJD1C-AS1, KCNC4, SRGAP1, MAPDA,
ZEB1, ZFAND2A-DT, SNRNP40, ESYT2, RABEP2, PTRH1, ENSG00000277511, ANKRD37, SRSF1, PAICS, RBKS, PRPS2, FBXO11, ENSG00000234350, TMEM144, GCC1, COPS2, KCNH6, C6orf118, AL356859.1, CDC42EP4, AF129408.1, LTN1, LOC124904710, ZNF682,
PPP4R2, INAFM1, ADORA2A, RUMY1, MAFK, RC3H2, UTP15, SNX4, ENSG00000257135, PSMD7, NT5C3A, CLUHP3, ZNF446, REST, KCNH1, VPS37D, SLC2A4, TRO, METTL8, ENSG00000283563, GLMP, EXPH5, AP003419.3, GOLGA5, MIR4703,
MMP24OS, ENSG00000258186, ENSG00000235944, CXCR4, SIX5, WNK2, HLTF, FBXL9P, H6PD, ATP11A, R3HDM1, HCFC1, ENSG00000261423, MAGIX, AP1S1, CASP8, MYO1B, U2SURP, NLGN2, CBX2, BCAT1, JAKMIP1-DT, ENSG00000277460, DICER1, DCAF17,
SPCS3, ENSG00000250666, GPR158, SH2D7, CAPN5, FBXL4, MSL1, CCDC71, FBXO42, ZSWIM6, COPS7A, NCKAP5L, EXOC3L4, ENTR1, BPHL, PIK3R5, CORO1C, CCP110, ARHGEF7, ENSG00000259753, ACTR3C, POLB, C2CD5, TCF7, DROSHA,
DNAJC7, SH3D19, C19orf53, NCAPD3, KCNB2, CREBRF, RBMX2, AL137009.1, PRKAR1B, TRGV5P, SLC66A2, PPP3R1, ADPRS, TAF6L, CHDH, FXYD7, CMIP, ENSG00000224616, AMOT, LZTS2, FBXL19-AS1, SPAG9, LOC124904795, DTNA, EXTL3-AS1,
ZNF229, FBXO16, CXXC5, EHMT1, MAP1A, TFG, TSC2, CFTR, TACO1, ZNF805, SIAE, MALAT1, CREBL2, ZNF432, SPESP1, NAE1, PLK3, HDHD3, OBSCN-AS1, FYN, FTO, ASB2, TNFRSF10B, ATAD2, B3GALT5,
PGP, MTRES1, PLCB2, MYB, LCP1, ENSG00000262879, ENSG00000259132, EXOC5, UNC79, MSLN, KISS1R, LBHD1, CEBPG, FMO4, ENSG00000271040, RIMOC1, MUC5B, MOSPD2, ENSG00000250770, PLXNB3, CISD3, AASS, NOP16, SACM1L, ELL2,
CHCHD10, BBIP1, TAFA2, BBOF1, AC138393.3, KHDC1, CORO1A, OTUD6B-AS1, ENSG00000142539, EP300, ATP5F1E, WASL-DT, MIR31HG, NXN, ZNF697, H3C8, KLHL26, MAFA, ZNF470-DT, GPD2, MLF1-DT, C2CD4C, ATP6V0A2, RAD51C, FEZF1-AS1,
ATXN1, MYD88, COX10, HBP1, ELOVL2-AS1, OSBPL1A, RHOQ, C21orf58, AC025262.1, ENSG00000272170, ENSG00000267191, RNASEK-C17orf49, DIAPH1, ENSG00000165121, PPFIA4, LINC02901, SMAD1, MIR141, SUGT1, PSMG4, MIR6090, MARCHF8, PCGF2, SCPEP1, FBXL16,
MIR193A, RNF7, C1orf21, ENHO, TAFA4, USP43, STK11IP, PPIF, PELI1, SPTSSB, METTL25, RFC5, ENOX1, RPL26, KCNN3, ZNF747, AKR1D1, WIPI2, PCNT, ATP1B2, SLC18B1, C8orf48, ENSG00000261514, STXBP5L, L2HGDH,
RNF32-DT, S100A1, HOXD13, C6orf89, ADAM19, ERF, CERT1, PLOD3, PIAS1, AL359915.1, TARBP2, GEMIN6, TRMT9B, SWT1, CNPY2, LONRF1, SRI, TAMALIN, IRF5, HS3ST6, WAS, PREX1, SLCO3A1, GOLGA6L9, LOC115308161,
CLIC4, ATP6V1H, LIMCH1, MIR3178, EIF2AK3-DT, MPHOSPH8, ENTPD3-AS1, ENSG00000272525, ENSG00000267125, AC003982.1, KIF5A, CFAP20DC, TAPBP, LNX2, TMEM101, FAM81A, SLC30A6, TMEM168, OLIG1, TOE1, PPP2CB, ROMO1, IBA57-DT, FBXO2, COL6A2,
LINC01607, MRTFA, LRRC8D, KPNA3, AC018358.1, AK3, ABCA15P, MSI1, PPM1B, PCYT2, PLEKHH3, MED4, PABIR2, PTPN1, OTUB1, AC074194.1, PAOX, ENSG00000250762, C1orf116, TBKBP1, PAPSS1, ACVR2B, PAN3, GRIK3, LOC105372705,
ENSG00000249669, DNM1L, ENSG00000235280, GPR153, PNPLA7, SPSB3, NKX2-1, TRIM26, ZFAND1, FZR1, TCF4, ENSG00000225727, AL355001.2, TMEM253, TINF2, TSEN34, CHD9, TCP11L1, SYCE3, BAZ2B, SAP130, RPS27L, C4orf36, RNF2, ARPC3,
KRAS, TSNARE1, LOC124905069, DEDD2, ARPC5, MRPL41, SEMA7A, SLC8B1, ANXA9, ENSG00000205794, SET, S100A10, ENSG00000254973, ZNF337-AS1, VLDLR-AS1, IRAG1-AS1, AC023347.1, CNOT4, ARHGEF1, NT5DC3, CDR2, SATB2, DOLK, AKAP1, MRPS18A,
HOXC11, ENSG00000231154, BAIAP2-DT, GDF6, AC009309.1, HS3ST5, ENSG00000259595, RPH3AL-AS1, OSBPL8, NPEPPS, ARHGAP5, ENTREP3, DDX21, TET3, FXYD5, AC068790.6, CACUL1, ABCF1, ENSG00000230695, RIC8A, ARHGEF12, CWC15, MAN1B1, HMGCR, UCHL5,
SLC38A2, BAIAP2L1, AL109614.1, TMEM45A, ZAR1L, NEO1, LINC01779, STIMATE-MUSTN1, CPAP, SNX22, ENSG00000198106, ZNF140, SLF2, COL16A1, AL513320.1, RPAIN, JAG1, MRPS28, TOB2, RPAP2, AC009403.2, ZNF7, LOC100422399, MAP6D1, PRDX6,
HDHD2, SERP1, WTIP, FKBP2, MROH8, AC124944.1, CENPT, BCAR1, ENSG00000230641, MRPL39, SLC16A5, WNT6, ACBD5, ENSG00000279259, CPSF1, GRB14, TPD52L2, ANKRD52, WDR93, STIL, NPTN, ENSG00000213025, ATAD5, SKIC8, CCNA1,
POR, SLC25A39, ENSG00000156273, SYT2, ENSG00000259522, CLN8, FRAT1, GPATCH8, BRIP1, FBXO33, ANKRD44, ENSG00000246560, DLG5, ZC3H18, PKD1, NTAQ1, ADAMTSL4, GLYATL1, TGM2, ZNF593, TOGARAM1, TMEM163, MTARC2, AKIRIN1, TOP1MT,
ATP6V0E1, AHI1-DT, PDE6D, AC092634.4, VPS4B, SGSM3, CASP9, CDK19, CLIC3, LOXL1-AS1, CEP170, RPL27A, SELENOI, MTRF1L, AC008655.1, RAET1G, RNU2-37P, ENSG00000271099, ALKBH5, ENSG00000254027, ERGIC3, TRAM2-AS1, STRADB, RPSAP31, PSME1,
MIR4757, ZDHHC1, PIPOX, FCF1, PMVK, C2CD2L, TTC41P, ENSG00000236269, GSC, ZNF385C, PROSER1, SHC1, INIP, HERPUD1, ENSG00000280530, EPM2A, AQR, YIF1B, HYPK, AC084211.1, ATP2B4, IQANK1, ADAR, TVP23B, ART5,
CBX7, TMEM123, IMPDH1, SEPTIN7-DT, TBC1D14, ENSG00000224311, SYCE2, PPID, PLEKHA7, UBN2, ATP5F1C, CD19, CIAO2B, AIP, DBIL5P, YTHDF1, SNX11, ENSG00000203706, ENSG00000263013, CCDC68, DUSP28, PHF21A, OTUD5, PTRHD1, AKT1S1,
ENSG00000223734, UBL7-DT, ENSG00000267348, ZBTB22, RPH3AL, FHAD1, ORAI1, PHIP, DUSP18, GDI1, XKR4-AS1, ENSG00000237753, HDAC7, DSTYK, DZANK1, AC090360.1, BIRC6, SHTN1, LINC02572, FAM114A2, JAK2, TTC21A, XPR1, GSR, MMUT,
TMUB1, CYB5R5, POLR3K, RILP, C2orf69, AAR2, ENSG00000253720, TNS1, SLC7A1, NPC1, CYP46A1, ENSG00000224043, CNOT3, PODXL2, ADGRA1, EMP3, LPCAT1, ENSG00000111671, CRHR1, PEPD, ZNF488, TRAPPC2L, ETFBKMT, LEF1-AS1, TRIM7,
PCOLCE, MOAP1, TEX38, CHCT1, LINC01124, ISCA1, PROM2, RWDD3-DT, AC005837.4, SPINT2, UFM1, MTHFD1, APLP1, BMP6, IPO8, LOC101927572, ELK3, USP12, ADRM1, SPRED2, PHTF2, SNTB2, ZNF775, ENSG00000273249, HOMER2,
JAG2, ADAM10, CENPP, LGALS8, PSCA, BCL9L, GRM4, RNF43, ATG2A, ENSG00000265008, ITGB1, DLG2, TNNI3, ENSG00000279827, FRMD3-AS1, MYO9B, ZNF569, AC242426.2, NIBAN1, ENSG00000245552, POC1A, F2, A2M-AS1, PPP1R2, FAM171B,
XRCC6, DHX40, HSD17B8, SAAL1, KLC1, ATP5PB, HDHD5-AS1, ANKRD27, ZNF384, SLC25A17, FOXA1, BFSP1, NCAPH2, ZDHHC9, PPTC7, SCGB1D2, TPPP3, ZNF600, TECPR2, PMAIP1, TBC1D19, EWSAT1, MYOM3, ENSG00000260274, TATDN3,
ZKSCAN8, UST, ENSG00000177822, FBXL8, ENSG00000261215, GPC1-AS1, RAD17, PPP4R4, SORBS3, ENSG00000255292, B3GNT8, PIR, CPLX1, MPI, Z99774.1, TIMP3, BARX1, ABHD3, LARGE1-AS1, RAI1, DBT, HAVCR2, TSNAX-DT, EMG1, TIMM10,
HNRNPAB, ENSG00000198211, CEACAM7, RPL23AP8, LINC02249, DZIP1L, CCDC163, PDCD6, DDX46, CD320, STK17B, LINC03098, GRN, SLC26A11, POLE2, AC073896.4, CENATAC, TRPM4, ITPR1-DT, CDC14A, ZNF516, CDC50A, LFNG, PRR3, LYNX1,
AGPAT5, EEF1AKMT3, S100B, TFRC, CNKSR3, MEIS2, LRCH1, TBCCD1, MTX2, SNORA13, BCS1L, KCNJ14, CLPTM1, NDST3, CCDC134, ARV1, HIF1A, POLR3H, ADORA2B, MIS12, DIABLO, CPNE3, HUS1, CD164, SPPL3,
NEDD8-MDP1, ENSG00000277782, ENSG00000279161, AL160291.1, UBAP2L, ZNF584, SNAPIN, KAT6B, PSD2, USB1, ATN1, UTP4, SEPTIN8, NR4A3, RAET1K, ENSG00000273062, ZNF540, GALNT8, TAP1, ENSG00000184188, MINK1, GRSF1, ANXA2, AL731577.2, MAP2K1,
ECM1, RABEPK, BYSL, GOLM2, ENSG00000261242, MRPS34, FAM86C2P, ENSG00000279601, CXCL3, ETFA, FCGRT, NAT1, SLC25A45, EIF3B, AC012531.1, MTSS2, ZSCAN18, PURG, PIK3CD, LMNA, RNF225, RAD9B, ENSG00000229947, RPRML, CCNL2,
TMEM242, MAGI1, RABGAP1, LINC02749, CDC27, PRDX1, AFTPH, VGF, THOC2, ERI2, CXCL1, GADD45B, MYO1C, SOCS1, SEL1L2, FOXP2, CYP51A1, SAP30-DT, TMEM179B, ZNRF1, ENSG00000196826, TMUB2, SLC37A1, KHSRP, EXOC6B,
ABHD12, ENSG00000267140, CCDC12, JSRP1, SYF2, AFF4, LINC00667, PURA, EAPP, ENSG00000228506, STK40, COQ10A, ZNF282, ITGB1-DT, FBXO17, PLIN5, IMMT, MAPK11, NR2F1-AS1, LUC7L3, ENSG00000234685, ISM2, KCNN4, EMC1, INTS11,
ADPRHL1, CERS4, STAT3, RAG1, NCBP2, ZYG11A, HK2, ENSG00000251164, DGKZ, DMTF1, ZNF575, DPYSL2, AC245052.1, ARSK, PRODHLP, AC012615.1, DUSP5, SERHL, EEF1D, TIGD5, RIF1, RASSF8-AS1, EMX2OS, DOCK4, MIR770,
TSHZ2, ARHGEF39, NUDT10, ENSG00000226314, LAMP2, MEF2C-AS1, ZNF292, GTPBP4, LOC101929718, MTMR14, TTC27, MFF-DT, FZD9, LAMTOR5-AS1, RASSF2, PDXP-DT, TRAPPC6A, PCYOX1, CCER2, CCDC9, CYP2J2, FAM222B, PRDM9, LINC00863, WDR45B,
TMEM135, ISCA2, KCNIP2, YDJC, MTMR9, TRAF5, TRMT5, FBXL14, HUNK, ENSG00000233937, DTL, ENSG00000253917, LINGO1-AS3, RAB17, MBOAT1, SCN4A, MDK, AP000692.2, FAM3C, ENSG00000228327, PLXNC1, ENSG00000234076, ZSWIM1, GCGR, DENND2B,
CPSF7, MAPT, MINDY2, MCUB, FUBP3, ITSN2, MLKL, ENSG00000224418, LMO1, PNMT, AC005901.1, CHST7, LAMTOR3, ENSG00000278013, EBLN3P, CPAMD8, AMMECR1L, UBTF, CDH24, GEMIN4, PLGRKT, P4HA3, MIR3147HG, NANOS3, MAPK8IP2,
TMEM14B-DT, PDCD2L, SDK2, AC011445.2, ARHGEF10, ATAD3B, DOLPP1, FAF1, ENSG00000269303, JPX, SLC30A7, ARHGAP45, GEMIN8, ID1, POFUT1, NR2F6, HOXC9, MLLT6, PPAT, CNNM2, SIM2, TMEM143, ENSG00000255121, DACT3-AS1, NKAIN1,
RNF34, XRCC2, ADSL, RGS9, MRPL11, INHBE, PPP1R3F, RAB32, ENSG00000275645, C5orf63, KDM2A, LACTB, AC139149.1, NHERF4, PEX19, ENSG00000278020, ZCCHC7, LETM1, UMAD1, GS1-24F4.2, CSTF3-DT, ENDOG, DHX15, GPR176-DT, TSPAN14,
ENSG00000232065, LINC01703, RANBP3, SYP, SLCO4A1, TTC9-DT, CORO2B, RSPH9, AC026471.4, BPGM, CITED1, ROCK1, FKBP1B, UBL5, CS, MCRS1, RANBP3-DT, OVCA2, RRAGA, ASPSCR1, ENSG00000271200, ENSG00000237863, TMEM87B, ENTPD4, MIR7111,
ZNF668, YKT6, DENND1C, HSPD1, SRCIN1, PRKAA2, ALG10, TRIM5, PTOV1, AC243585.2, ENSG00000252139, HTRA2, PHAF1, ZNF511-PRAP1, HIGD2A, OTUD7A, AC134349.1, DPYSL4, COMMD2, PREPL, MRPS31, RMI2, ABCD2, REXO4, MTRES1P1,
SEC22C, GHITM, UBE3D, KCNQ2, SF3B6, AC079447.1, YPEL3, FBXO44, PWWP3A, CYP39A1, PDHX, PSME3, ANGEL2, TMEM217, FGFR4, LANCL3, TUBA1B, KCTD19, HNRNPA2B1, ENSG00000224505, POLR2E, CNOT10, NEMP2, UBC, JAGN1,
ACD, SCAP, LOC124900217, NUDT16L1, FOXJ1, RPL31, SEPTIN7P9, IRF2BPL, WDR45, LSM14B, ZNF302, PPP2R2A, PCLO, VPS4A, TMEM18, BCL7B, TBCEL, TMEM127, ESR2, PDGFC, ZNF639, KLF6, FAM32A, TUT7, SEPTIN1,
CACNG5, ZNF180, EIF4G2, ZNF200, AC092720.1, AC009097.4, FOXO1, CMC1, KDM5A, SPAG16, MEIOC, DPCD, LINC02226, WNK3, ADAT3, ZNF8-DT, HIBCH, HELZ, PSMC4, PIAS4, APRT, SFXN5, ENSG00000273155, NEUROD1, STX4,
RHBDF2, SLC25A10, AL138767.1, ENSG00000271361, KNTC1, CSRP1-AS1, MGC12916, IGF2BP1, ALDH18A1, ZNF394, PRKRIP1, TNIP2, SLC25A22, SULT4A1, BICDL1, EFNA4, ATXN7L1, CSRNP2, AK4, ACOX3, RASGRP2, MINPP1, SS18, PDE4DIPP6, NMT2,
HOXD10, RHOC, LPXN, CUL5, CORO7-PAM16, CAPN1-AS1, COMT, HTT, CAPN15, SLC35F6, ACTN1, PNKP, TTC33, DLGAP5, HAT1, KCNQ1, TMEM26, H2BC5, RAB35, ENSG00000261485, MIEN1, BHLHE40, STX2, ENSG00000237436, RRM2,
COPE, HOXA6, FNDC3A, AP1S3, SYNE2, TCERG1, SMAD3, RAB17-DT, ZNF420, HHATL, CHEK2, TTC9C, RNF111, RPGR, PSPC1, ENSG00000245694, Z98752.4, SNAPC1, ENSG00000279212, ARL14EP, YY1, TRIM47, ARHGEF4, RPRD2, CNOT8,
WDR11-DT, RAB5IF, LOC101929408, GPD1, ANAPC2, TTYH3, GALNT3, WRAP73, H2AC20, DYNC1LI2-DT, ENSG00000242242, AARD, GID8, IGF2BP2, ACE, ADGRB2, ZBED1, HMCN2, UBE2D1, GUSBP2, LMNB1, PTPRF, PYCR3, SUN1, PER1,
TOP3B, TRAPPC2, SSH2, ANKS6, LSR, TMEM167B, MAPT-IT1, SELENOF, LCMT2, SLC1A2, FBXO36, MVD, CHD6, TSC22D1-AS1, WASHC3, ENSG00000226580, SLC12A9-AS1, XNDC1N, RAB1B, SLC44A1, CEND1, MCEE, CMPK2, TERF2, PPP1R15B,
ICE1, NSFL1C, ULK4, CYP1A1, IMPA1, PPP2R3C, NDUFB4, FOXRED1, CCDC34, H2AC21, IFT88, SPINT1, ASXL2, NR1D1, NECTIN2, C9orf43, PYURF, MMS22L, PIGV, PSMB6, ADI1, RUFY1, DDX1, LINC01770, UBFD1,
RAB43, ZNF17, RILPL1, ZFP62, AKR7A2, SNRPD2, WDR55, KCNQ4, SPA17, KDM8, RPS9, H4C3, ALDH1L1-AS2, RNF170, KCNC3, CBL, PGPEP1, SLC16A9, IRF1, AQP7, AMOTL2, ALX4, TIMM21, PLEKHA4, COG5,
SARM1, PEBP4, U2SURP-AS1, SCAMP4, LOC100420930, DNAAF1, CSE1L-DT, ENSG00000279753, MPDZ, PI4KA, STARD3, PEX11B, ADAMTS10, CABP1, QTGAL, TTC12, RMND5A, CUL7, ENSG00000247317, RAB11A, CFLAR, BCKDHB, ARFGAP2, SNHG8, LURAP1,
LACRT, LINC02880, RAPGEFL1, CATSPERD, PHKB, SRRD, PLEKHF2, WWC1, AHCYL2, RBM22, CDV3, ICAM4, LINC01750, SLC25A5-AS1, MT-TL2, CACNG4, GPR108, SBK2, SLC35C1, LINC02987, OTULIN, MPHOSPH10P1, RBM20, PTPN12, AC013565.3,
OGFOD2, EXD3, NME1-NME2, RALGPS1, LINC02356, ATP1B1, ZER1, LINGO1-AS2, LOC105372253, PTPRK, SSBP3, PROC, UBR2, LIMA1, NBEA, CEP76, GUSBP11, CDC40, ZNF146, MSC, CCDC146, PTCH2, NACA, REV1, AP000911.1,
POLRMT, SLC41A3, NDUFB3, ZNF821, ABCC4, TTC39B, DRC9, CSK, LINC00910, RBM11, SMPD3, LHX4, TM4SF4, ZNF799, RALY, ENSG00000228288, MRPS35, POLDIP2, DENND11, CLDN4, RAB6B, NUMBL, FAM111A, ENSG00000260729, FLYWCH2,
IGFBP6, AMN, TRRAP, KDM4C, FOXN3, ADNP2, TROAP, BCL2L11, NME7, RASAL3, CCDC77, AL109811.4, ENAH, LASP1, LINC01775, AC010504.1, LOC105378482, HIBADH, CAMTA1, CEP57L1, DERL1, MNX1, TRABD2B, IRX3, ENOPH1,
MBD3, COMMD3, HCN3, AC008406.3, BROX, DBP, ABI2, VPS41, PRKAB1, SP4, FABP5P3, OAZ1, MAOA, TMEM200B, FYTTD1, RPS16, ZNF436-AS1, SHANK1, AL049597.2, ZMYND12, CCNT2, GALNT9, RPS6KA1, HSPB6, MPP3,
COL4A3, PARP12, TAF1B, SGPP2, TMEM65, CD101-AS1, CARHSP1, NDRG2, KIF15, SNHG3, BORCS8, SELENOH, YES1, NINJ1, AL138831.2, FGFR2, G2E3, MIRLET7IHG, PCNA, CDC25C, MTPAP, ENSG00000267121, PSME3IP1, SPINT1-AS1, NUDT7,
ENSG00000124593, TANC1, TTLL12, MYC, ENSG00000260735, PCMTD1, RABGEF1, ENSG00000272523, TUSC3, NDFIP2, KATNBL1, ENSG00000232599, TRAV27, FHIT, TMEM106B, ALPG, STX16, COL6A4P1, PEX26, BLOC1S1, DYNC1I1, QRICH1, MOK, MAP3K15, NMT1,
EFHB, AC084018.2, LINC03016, RBSN, SUCLG2-DT, TMA7, ARHGAP26, ENSG00000220804, ENSG00000272657, DNAJC3, COX5A, ATF1, NOP58, RNF168, ENSG00000266904, RSRC1, SSR4P1, GFRA2, HIVEP2, ENSG00000267278, GPAM, MIR9-3HG, ABCE1, PA2G4, ZNF561-AS1,
AGPAT3, AC005332.4, SYDE1, ENSG00000280247, RAD54L, ZNF507, ERP44, ENSG00000241990, APPBP2, AC027763.2, RNF11, PWP1, PLD3, TMEM102, LOC124905092, LYSMD3, ENSG00000227540, ADCYAP1R1, BBC3, EZH2, WSB1, RFESD, TFPT, QKI, IQCK,
UBAC1, ENSG00000264920, DTNBP1, SNAP25, GNG7, SRSF5, ECI1, RPL34-DT, PMEPA1, PICALM, SYT6, NCAM1, RGS19, AC018926.2, DSN1, ENSG00000273217, LARGE2, ENSG00000272772, NECAP2, ENSG00000260806, SLC44A2, NUDT19, LAMA3, POPDC1, OLFM1,
SUCLA2-AS1, BARD1, ORMDL3, EFTUD2, ZFP14, BSX, TRIM67, CISD2, PQBP1, RTEL1, BLOC1S5, CD59, MIR22HG, TBC1D8, AC008686.1, ACSF3, TBC1D4, MGA, NUP54, LYPD4, UNC13B, HMGN5, DEPDC5, NAMPT-AS1, VGLL4,
NRBP2, CDCA7L, ZNF473CR, UCHL1-DT, TMCO4, SP5, HENMT1, ENSG00000262099, PRKD2, SAMD3, RRAS, POLR3B, NDRG4, TEX264, SNAPC2, UBE3C, ENSG00000204060, ENSG00000237166, DUSP9, PMPCA, GHDC, MTCH1, RBM15, TFE3, INTS6,
PHGDH, PDGFB, COL21A1, PCCB, SLC1A4, KCNA1, DCUN1D4, CCSER2, PCBP4, RN7SL525P, LINC03146, MIR3190, ACTN2, LRRC3, TEX2, CBX3, HES4, GSKIP, WASF1, NR2C2, CST3, UXS1, SYT5, TRAK1, CFAP206,
PSAP, IVNS1ABP, ATOSA, MIR4716, RCOR1, SUOX, KIF13B, ARL2BP, LYRM9, USO1, NDST2, HSDL1, SLC22A31, ENSG00000265257, CMPK1, BLCAP, DAPK3, HNRNPC, THEM4, NRXN2-AS1, THUMPD3-AS1, GTF2IP12, LRIG3-DT, GGCT, ENSG00000269514,
ERC1, ARHGAP40, ENSG00000219993, LOC100419318, EPB41L3, RAB3IP-DT, SLC7A2, CYLD, PRXL2A, NR6A1, RPUSD3, NCOA4, NSUN2, THEM6, ISOC2, PPM1K, BCL2L13, AIDA, SLC9A3-OT1, RPLP2, ZFP28-DT, ATP8B2, MIDN, PARS2, THAP7-AS1,
MRPL47, DLD, C15orf32, SYT17, CERS5, DENND1A, IL13RA1, PNPO, HOXB7, ENSG00000235189, CDCA5, GINS1, ANKRD13B, LOC124904522, DPH7, SEMA6C, CACTIN-AS1, THBS4, RC3H1-DT, PPA2, CCN3, AOPEP, ENSG00000246982, DTX4, REEP4,
ENSG00000253395, GLRX5, FOXC1, ARNT2, RAVER1, AL353803.4, ENSG00000258790, WDR12, ZNF703, AC026191.1, B4GALT4, IL17REL, YEATS2, HOMEZ, PCMTD2, CSRP2, CACNB3, KCNMB4, ENSG00000255508, FLG, CCNB1IP1, NUDT2, TFDP2, KBTBD11-OT1, HPD,
CEP85, TSPAN3, CETN2, NDUFAF6, VARS2, ZNF211, PKIA, APOBEC3H, TMEM170B, SLC36A3, EPRS1, MRPS22, VIPAS39, MRPS10, RN7SL108P, DHRS4L1, RBP7, ENSG00000280987, ZNF506, SCAMP1, PSMF1, DIRAS1, ZNF385A, ENSG00000257489, PKN2,
RBM39, PRMT5-DT, ENSG00000233203, ENSG00000225850, AC112220.2, HK1, CREG1, SPATA41, RUBCNL, SLC25A1, SELL, DVL1, IFNGR1, PMS2P3, PEX7, DNAJC4, AC007881.3, PTGER1, LINC02026, SUB1, TMEM59, ATP6V0D1-DT, CAND1, ENSG00000255835, KATNB1,
NFATC1, PPIH, PRICKLE2, HSD17B14, SAMD5, MFGE8, AC125494.1, ZNF148, NCOA7, CCDC3, SIX2, CETN3-AS1, EMC10, STXBP5, ACSS1, PDE2A, DCHS2, PALB2, DPEP2NB, MX1, RTN4RL1, PLEKHG4B, BTF3L4, POLR1A, SHOC2,
PKP2, PPP1R12B, BICRA-AS2, PCID2, AC093503.1, RPL36, SUPT3H, LOC400622, LINC01635, ENSG00000267082, POPDC2, SLPI, FBXO15, XPO5, ADORA1, PLAU, COQ10B, MOCS1, ZFPM1, LTBP3, NELL2, SYDE2, DGKE, RAP2B, LOC124900193,
DDX6, RPL37A, HSBP1, HLA-DPB1, LCN10, LOC105373346, AGXT, ZNF334, FSTL1, DENND2A, ESRRA, LSM7, SMARCD3, ZNF287, PTS, MRPS24, RPS8, BTBD9, PCAT7, MTG1, CMC4, HDAC4, SP6, PPP1R12A, TM9SF3,
CFAP161, ZNF227, MMP19, RUNDC3A, EVI5L, MGARP, TBC1D25, MIR4425, EHMT2, GGA3, PPP3CC, CRYBG3, C9orf78, ENSG00000228667, ALDH2, GCAT, WDTC1, POLR2H, ENSG00000245322, CUL3, CPSF6, EBNA1BP2, NUDT14, DCXR-DT, FAM174C,
GUCY1B1, KIF17, IL17RA, SYNE1, ALDOC, KLHDC8B, RIOK3, C12orf75, CATSPERE, ECI2-DT, MCM9, DNAJB5-DT, SCYL2, SENP5, ENSG00000280571, PAK2, CEP55, MIR4739, FAF2, SPDL1, ACTG1P25, GATD1, CNN3, AL512598.1, RBBP8,
TIMP2, KCTD2, HES7, ZNF84-DT, UBE2W, AC006483.2, SLC30A1, PGCKA1, CRY2, PLK1, ARAP1, LRRC8A, LBR, ENSG00000272556, SMAP2, INTS9, AKAP9, MIR5087, INSIG2, ZNF780B, TMEM69, RUSC1, DENND5A, PLEKHG6, RASSF4,
THUMPD2, ENSG00000283143, NOXA1, PAFAH2, FAM222A, CPLANE2, LMO4, DNMBP, RAB33B-AS1, SYBU, CEP131, WDR6, IFFO2, KCNA4, SP1, NBR1, ZFP36L1, ENSG00000249494, AC010735.2, STMP1, CABLES2, NAGK, TFDP1, TMED4, ENSG00000186184,
CUEDC1, HEXA, ENSG00000228801, EMP2, RRM2B, CAP1, PDSS1, NUDT1, ATP6V0CP3, GUK1, A1BG-AS1, NCAPG2, DCAF4, EYA4, C5orf34, ZNF396, SNHG5, CDC20-DT, PAQR5-DT, TOB1-AS1, LIPT2, ENSG00000269646, LOC101928965, PDLIM3, ZNF793-AS1,
RANBP1, RAB14, MAP4K1-AS1, ROSSALIND, PTGR2, EVA1C, TIPARP, HNF4A, LYPD6, ELANE, BBS9, SLC25A30, CDADC1, CFAP46, VGLL3, TMEM123-DT, CTU2, U73169.1, E2F7, ALG14, HACE1, UNC5A, GHRHR, UBQLN4, MC1R,
CITED2, ENSG00000249996, ENSG00000245281, FAT1, ENSG00000255730, SDHD, ZNF790, ARID4B, RPL35, ZNF16, ZNF414, CDYL, CHMP5, ANGPTL6, SSH1, ARFGEF1-DT, AC003965.2, IMP3, PRICKLE3, KAT2B, H2BC8, ARRDC4, LOC124904917, STK3, HID1,
CYB561D1, ENSG00000270330, CMAS, FANCA, AL020997.2, TANGO6, AC091133.3, CTSB, IGSF8, KLK1, RDH10, BTBD8, ZNF641, CELF6, THAP3, NAGA, CCZ1B, SLC37A3, IFT27, RPS3A, LRP10, TSPAN12, ZBTB37, NDUFC1, TRAF3IP2-AS1,
AC005786.2, PSKH1, SCG3, BUB3, AHNAK2, LMF2, LAMC1, HSPH1, ATXN2L, GALNS, MTHFS, UBR7, ENSG00000258982, ZNF570, AC008403.3, RLIM, TMEM39A, SLC26A5, TPCN1, IGF1R, ENSG00000166272, SMCR8, TPMT, AIMP2, SUV39H1,
COPZ1, ARF5, FBXO41, ANKRD31, NDUFAF4, FXYD6, RICTOR, RIMKLA, ZFAT, EML1, SLC29A4, CDON, RPS20, FUBP1, KCTD16, GPANK1, UQCR11, ZNF638, SLC25A36, SMC1A, TWNK, NR2F2-AS1, MIR3188, RPL32, RCHY1,
AL138762.1, HRH3, LSM3, FLVCR1, ARMH4, AACS, NIM1K, TMEM87A, BCRP8, GTF2E1, C9orf163, GOLGA7, SMARCC1, QNG1, FAM171A2, SMG7-AS1, ENSG00000259347, TARS3, ARL8A, AC026124.2, HSPA13, TCFL5, GTPBP8, RGL1, PLXNB2,
CT66, HMGCS1, MBL1P, HMGN3, ENSG00000249240, ZNF442, TRIP12, ZNF706, TMEM105, SNHG4, DDX49, LINC01011, VASP, GPS1, ARHGAP1, PIK3R2, AC011498.1, ZNF223, ENSG00000226054, TMEM132E, CDKN1B, DDX52, LYPD6B, RAB2A, LOC105370532,
TNFRSF14, PSD2-AS1, ACVRL1, ADAP2, ODF4, ALX1, AC104187.1, WEE2-AS1, PGAP3, CACNB4, KBTBD7, ARL3, ENSG00000205534, DDX31, SNORA48, NFKBID, VAMP2, ENSG00000283580, PLD2, THRA, TP53TG1, BFAR, PLAAT3, ENSG00000203497, POPDC1-AS1

Factor: KLF15 (KLF transcription factor 15)
